Organism: Xenopus laevis
Source: Gene Ontology annotations
Aspect: biological process
Evidence codes: IEA electronic annotation

Genes annotated directly (2):
- atpaf2.S: acts upstream of or within, IEA
- atpaf2.L: acts upstream of or within, IEA

GO term: proton-transporting ATP synthase complex assembly
The aggregation, arrangement and bonding together of a proton-transporting ATP synthase (also known as F-type ATPase), a two-sector ATPase found in the inner membrane of mitochondria and chloroplasts, and in bacterial plasma membranes.
Identifier: GO:0043461
Synonyms: F-type ATPase complex assembly
Parent terms: is a proton-transporting two-sector ATPase complex assembly
